# hsa-miR-3943

Organism: Homo sapiens
Source: DIANA-TarBase v9

Targets supported by HITS-CLIP (24):
- BSDC1 (BSD domain containing 1)
- CLSTN3 (calsyntenin 3)
- COL5A2 (collagen type V alpha 2 chain)
- ELOVL1 (ELOVL fatty acid elongase 1)
- EPG5 (ectopic P-granules 5 autophagy tethering factor)
- ERBIN (erbb2 interacting protein)
- GLB1L3 (galactosidase beta 1 like 3)
- HADHA (hydroxyacyl-CoA dehydrogenase trifunctional multienzyme complex subunit alpha)
- HNRNPA2B1 (heterogeneous nuclear ribonucleoprotein A2/B1)
- HSPA13 (heat shock protein family A (Hsp70) member 13)
- KCNF1 (potassium voltage-gated channel modifier subfamily F member 1)
- MAFF (MAF bZIP transcription factor F)
- MAP1A (microtubule associated protein 1A)
- PLPBP (pyridoxal phosphate binding protein)
- RAB5B (RAB5B, member RAS oncogene family)
- RAP1GAP (RAP1 GTPase activating protein)
- SAFB2 (scaffold attachment factor B2)
- SEC24C (SEC24 homolog C, COPII component)
- SECISBP2L (SECIS binding protein 2 like)
- SH3GL2 (SH3 domain containing GRB2 like 2, endophilin A1)
- SLF2 (SMC5/6 complex localization factor 2)
- UBE2Z (ubiquitin conjugating enzyme E2 Z)
- ZC3H13 (zinc finger CCCH-type containing 13)
- ZNF462 (zinc finger protein 462)
